Organism: Homo sapiens
Source: Enrichr library Orphanet Augmented 2021
Set type: genes associated with a disease
Resource: http://www.orphadata.org/

Genes (101):
RBFOX1 HIF3A COX6A2 C14orf180 SMCO1 CMYA5 SGCA LMOD2 PYGM CACNA1S ASB11 ADPRHL1 NRAP UNC45B ASB15 AKAP6 CKM MYH7 SMYD1 PGAM2 KBTBD12 PPP1R3A ABCA8 STYXL2 TRIM54
TRDN CASQ2 MYADML2 MLIP SCN2B ASB5 MYL1 PDE4DIP FILIP1 LRRC2 OPN4 CASQ1 ART3 KLHL30 CTNNA3 PEBP4 GALNT16 HSPB7 ACTN2 SLN CAMK2A RYR3 MYOM1 MYL2 ATP1A2
DHRS7C RPL7P3 TNNT2 DACT3 LDB3 CSRP3 ASB10 MYOZ2 MYH6 PDLIM3 KBTBD13 PLN APOBEC2 LMOD3 XIRP1 HRC XIRP2 TRIM63 TTN SRL CKMT2 KLHL40 CAMK2B RILPL1 HSPB3
NPY6RP MYLK3 RNF115 PPP1R12B RXRG DUSP26 SYNPO2L MYH7B SMPX DMD SCN7A FBXO40 KLHL38 MYL3 SYNPO2 MYBPC1 POPDC1 CAV3 C10orf71 HHATL ABRA ACTA1 PRKN ACTC1 NT5C1A
KLHL41

Set: Late-onset distal myopathy, Markesbery-Griggs type ORPHA:98912
